Disease: Acute pancreatitis
Species: Homo sapiens
Database: DisGeNET, all sources
UMLS: C0001339
Class: Disease or Syndrome

Score 0.1 to 0.3 (27):
- LEP (leptin)
- SERPINA1 (serpin family A member 1)
- REG3A (regenerating family member 3 alpha)
- BIRC5 (baculoviral IAP repeat containing 5)
- KIT (KIT proto-oncogene, receptor tyrosine kinase)
- MTNR1B (melatonin receptor 1B)
- CX3CL1 (C-X3-C motif chemokine ligand 1)
- APOE (apolipoprotein E)
- CFTR (CF transmembrane conductance regulator)
- CRP (C-reactive protein)
- HMGB1 (high mobility group box 1)
- HMGCL (3-hydroxy-3-methylglutaryl-CoA lyase)
- IL1B (interleukin 1 beta)
- IL6 (interleukin 6)
- CXCL8 (C-X-C motif chemokine ligand 8)
- IL10 (interleukin 10)
- LMNA (lamin A/C)
- MPO (myeloperoxidase)
- PRSS1 (serine protease 1)
- SPINK1 (serine peptidase inhibitor Kazal type 1)
- TLR4 (toll like receptor 4)
- TNF (tumor necrosis factor)
- AGPAT2 (1-acylglycerol-3-phosphate O-acyltransferase 2)
- BSCL2 (BSCL2 lipid droplet biogenesis associated, seipin)
- NLRP3 (NLR family pyrin domain containing 3)
- BTBD8 (BTB domain containing 8)
- NSMCE2 (NSE2 SUMO ligase component of SMC5/6 complex)

Score below 0.1, mostly text-mined (408):
DPP4, ALB, MAPK14, PRSS2, CCL2, STAT3, GABPA, NFE2L2, AKT1, CD14, CRK, ACE, HMOX1, LPL, PIK3CG, MAPK1, AIMP2, GRAP2, AHSA1, RNF19A, POLDIP2, APCS, CALCA, CCK, DSPP,
IL1A, JAK2, SH2D1A, PIK3CA, PIK3CB, PIK3CD, SST, TRAF3, MIR216A, ACTB, DECR1, ELANE, GCG, GLP1R, GSTT1, HSPA1B, IL1RN, MTAP, MAPK8, PTGS2, PTX3, RELA, REN, SYT1, TAC1,
TGFB1, KMO, RIPK3, CTRC, TLR9, GORASP1, WNK1, ASPG, MIR155, AGER, AGT, ALDH2, ANGPT1, ANGPT2, APOB, CASP9, CD34, CSF3, CST3, CTNNB1, NQO1, ERN1, F2, PTK2B, GOT2,
GPT, GSTM1, GTF2H1, HSPA1A, HSPA2, HSPA4, ICAM1, IFNA1, IFNA13, IFNG, IL17A, LCN2, LPA, MDK, MEFV, MMP9, NOS2, P2RX7, PON1, PPID, PRKCD, PYY, PTHLH, S100A9, SETMAR,
TLR2, TLR3, TP53, VEGFA, RIPK1, SQSTM1, SOCS3, CLDN2, KL, CNPY2, PROCR, KHDRBS1, LILRB1, FGL2, PPARGC1A, MPRIP, SIRT1, NUP62, DCTN4, RCBTB1, CARD9, MORC4, EHMT1, ASRGL1, TP53INP1,
APOA5, MLKL, GPIHBP1, GOLGA6A, RTL1, MIR551B, ACR, ADH1C, ADH5, CRISP1, AHCY, AHSG, ANXA2, ANXA3, XIAP, APOA1, AQP8, APOC2, APOC3, FAS, AQP5, ARRB1, ARRB2, SERPINC1, RERE,
AVP, BCL2, BCL3, BTC, SERPING1, CAPN1, CASP1, CASR, CAT, RUNX3, CBS, CD19, CEL, LTB4R, CNR2, CPB1, CPB2, CLDN4, CRH, CTH, CTSB, CTSG, CYLD, CYP24A1, DDIT3,
DEFB1, DEFB4A, RCAN1, DUSP1, EGF, EGFR, EGR1, ELK3, ENPEP, EPHB1, EPHB2, STX2, ERBB2, ERBB4, ESR1, ESR2, ETV5, F3, F5, FABP2, FCGR3A, FCGR3B, FGFR1, FOXF1, FN1,
FUT2, GFER, GH1, GLI2, GP2, CXCL1, CXCL2, GSR, GSTP1, HGF, HIF1A, HRG, HSF1, HSPB1, HSPB2, IAPP, IFIT1, IFNB1, IL2RA, IL4, IL7R, IL12B, IL13, IL18, ISG20,
ITPR1, ITPR3, KDR, KNG1, KRT5, LGALS3, LTA, SMAD2, SMAD7, MBL2, MIF, MLN, MMP2, MT-CO2, MYO9B, NFKBIA, NPY, NPPA, NTS, PAEP, SERPINE1, PAK1, PDCD1, PLA2G2A, PLG,
PNLIP, PNLIPRP2, PPIA, PTPA, PPY, PRKD1, MAP2K3, PROC, PRSS3, PSMC1, PTEN, PTH, PTPRC, RAC1, MOK, RARRES2, RBP4, ROS1, S100A12, SCT, CCL3, CXCL12, SELE, SFTPD, SLC2A1,
SLC6A2, SNAP25, SNTB1, SOD1, SOX9, SSRP1, STIM1, TCF3, PPP1R11, TFAM, TFRC, THPO, TM7SF2, TNFAIP3, TNFAIP6, TYMS, UCP2, UMOD, UQCRFS1, UROD, VCAM1, VDR, VIP, TRPV1, CXCR4,
MANF, RAB7A, PLA2G7, TFEB, KMT2D, GALR3, SOCS1, BECN1, RIPK2, GALR2, HSPB3, CDKL2, ADIPOQ, AIM2, GDF15, IP6K1, MAGI2, NR1H4, SRA1, PPIF, ARFRP1, RAMP1, BET1, AKR1A1, TLR6,
KLF2, RACK1, PIAS3, YAP1, OLFM1, ATG7, HPSE, RALBP1, SPINK5, ADAMTS13, NINL, RAB21, TAB2, CELA3B, SMUG1, FGF21, SLC17A5, INTU, SGSM3, CD274, ERO1A, MBL3P, GAL, MARCHF2, ISYNA1,
SARAF, GHRL, TREM1, CCDC91, PARD3, RETN, SPHK2, AKR1B10, CXCL16, IL21, TNMD, LMF1, TNIP2, ADM2, CPTP, VMP1, COL25A1, HAVCR2, UCN2, IL33, GGTLC1, DNER, AZIN2, B3GALT5-AS1, NIBAN1,
DEFB104A, TICAM1, GPBAR1, MARVELD2, GPRC6A, OR10A4, RAB7B, GADL1, STING1, MALAT1, MIR122, MIR127, MIR141, MIR148A, MIR21, MIR27A, MIR29A, MIR34A, PIM3, MIR339, MIR375, DEFB104B, MIR542, CCR2, ZGLP1,
CD24, MFT2, DEFB4B, OCLN, LOC102724197, LOC102724560, MTCO2P12, H3P45
